immunodeficiency 133
Homo sapiens, Rat Genome Database disease ontology annotations

A primary immunodeficiency disease that is characterized immunodeficiency manifest as combined immunodeficiency (CID) or common variable immunodeficiency (CVID) and features of ectodermal dysplasia, notably dysmorphic conical incisors and sparse hair, and that has material basis in heterozygous mutation in the ITPR3 gene on chromosome 6p21.

Identifier: DOID:0061096
Synonyms: IMD133; Immunodeficiency 133 with autoimmunity and autoinflammation; immunodeficiency 133 with ectodermal dysplasia with or without peripheral neuropathy
Parent terms: is a autosomal dominant disease; is a primary immunodeficiency disease
Evidence codes: IAGP association of genotype and phenotype

Genes annotated directly (1):
- ITPR3 (inositol 1,4,5-trisphosphate receptor type 3): IAGP from ClinVar; IAGP from OMIM; IAGP from ClinVar PMID:25741868
